Organism: Homo sapiens
Source: miEAA, miRTarBase mature

microRNAs (27):
hsa-miR-4524a-3p, hsa-miR-588, hsa-miR-6875-3p, hsa-miR-484, hsa-miR-4781-3p, hsa-miR-6795-3p, hsa-miR-4435, hsa-miR-100-5p, hsa-miR-6823-5p, hsa-miR-10a-5p, hsa-miR-411-5p, hsa-miR-3187-3p, hsa-miR-4524b-3p, hsa-miR-1281, hsa-miR-6832-5p, hsa-miR-4716-5p, hsa-miR-4714-3p, hsa-miR-197-3p, hsa-miR-4701-5p, hsa-miR-6826-3p, hsa-miR-3155a, hsa-miR-3160-5p, hsa-miR-4755-3p, hsa-miR-4778-3p, hsa-miR-122-5p,
hsa-miR-548s, hsa-miR-3155b

microRNA set: ATP1A2
